Organism: Homo sapiens
Source: Enrichr library Azimuth 2023
Set type: marker genes of a cell type
Resource: https://azimuth.hubmapconsortium.org/

Genes (9):
ALK, CDH23, LAMP5, MYO16, NTF3, NXPH1, PAX6-AS1, SPHKAP, TGFBR2

Set: Motor Cortex-cross-species cluster-Lamp5+ GABAergic Neuron 4
